Relations of Homo sapiens EEF2KMT in MSigDB transcription factor motif sets, through Pathway Commons

EEF2KMT has its expression controlled by GATA6.